Gene set: replication fork (GO:0005657)
Species: Caenorhabditis elegans
Database: WormEnrichr library Coexpression Predicted GO Cellular Component 2018
Set type: genes predicted for the term from their co-expression with genes already linked to it

Genes (68):
- exo-3 (DNA-(apurinic or apyrimidinic site) endonuclease;exodeoxyribonuclease III)
- smc-6 (Structural maintenance of chromosomes protein 6 homolog smc-6)
- dsb-2 (Double-Strand Break factor)
- pold-1 (DNA polymerase delta catalytic subunit)
- gla-3 (C3H1-type domain-containing protein)
- rga-3 (Rho-GAP domain-containing protein)
- hrde-1 (Argonaute protein hrde-1)
- wdr-5.3 (WD repeat-containing protein wdr-5.3)
- ythc-2 (putative ATP-dependent RNA helicase spindle-E)
- msh-2 (DNA mismatch repair proteins mutS family domain-containing protein)
- plk-1 (Serine/threonine-protein kinase plk-1)
- npp-10 (Nuclear pore complex protein Nup98)
- mcm-2 (DNA replication licensing factor MCM2)
- tim-1 (Protein timeless homolog)
- him-17 (High Incidence of Males (increased X chromosome loss))
- wee-1.3 (Membrane-associated tyrosine- and threonine-specific cdc2-inhibitory kinase wee-1.3)
- glh-3 (ATP-dependent RNA helicase glh-3)
- kca-1 (Kinesin Cargo Adaptor)
- egg-4 (Inactive protein-tyrosine phosphatase egg-4)
- klp-19 (Kinesin-like protein klp-19)
- nmy-2 (Myosin-11)
- gld-3 (Defective in germ line development protein 3)
- apc-1 (Anaphase-promoting complex subunit 1)
- nasp-2 (Tetratricopeptide SHNi-TPR domain-containing protein)
- hsr-9 (Protein hsr-9)
- mut-7 (Exonuclease mut-7)
- dna-2 (DNA replication ATP-dependent helicase/nuclease DNA2)
- isw-1 (Chromatin-remodeling complex ATPase chain isw-1)
- zim-3 (C2H2-type domain-containing protein)
- chl-1 (ATP-dependent DNA helicase chl-1)
- hira-1 (Protein HIRA;Protein HIRA-like C-terminal domain-containing protein)
- lex-1 (Tat-binding homolog 7)
- sumv-1 (Protein sumv-1)
- cpb-3 (Cytoplasmic polyadenylation element-binding protein 3)
- aspm-1 (Calponin-homology (CH) domain-containing protein)
- wago-1 (Argonaute protein wago-1)
- glp-1 (glp-1/Notch intracellular domain)
- mre-11 (Double-strand break repair protein mre-11)
- rnp-8 (RRM domain-containing protein)
- pole-1 (DNA polymerase epsilon catalytic subunit)
- cku-70 (Ku domain-containing protein)
- immt-2 (MICOS complex subunit MIC60-2)
- orc-1 (Origin recognition complex subunit 1)
- drsh-1 (Ribonuclease 3)
- sep-1 (Separin homolog sep-1)
- gon-4 (GON-4-like protein)
- icp-1 (Inner centromere protein ARK-binding domain-containing protein)
- snpc-1.2 (SNAPc (Small Nuclear RNA Activating Complex) homolog)
- ifet-1 (Translational repressor ifet-1)
- smc-4 (Structural maintenance of chromosomes protein 4)
- cye-1 (G1/S-specific cyclin-E)
- scc-1 (Sister chromatid cohesion protein 1)
- him-1 (Structural maintenance of chromosomes protein 1)
- gon-14 (HAT C-terminal dimerization domain-containing protein)
- ntl-2.2 (NOT2/NOT3/NOT5 C-terminal domain-containing protein)
- ulp-2 (Ubiquitin-like protease 2;Ubiquitin-like protease family profile domain-containing protein)
- ani-1 (Anillin-like protein 1)
- hcp-4 (HoloCentric chromosome binding Protein)
- hcp-1 (HoloCentric chromosome binding Protein)
- zyg-9 (Zygote defective protein 9)
- htp-3 (HORMA domain-containing protein)
- npp-15 (Nuclear pore complex protein 15)
- rpb-3 (DNA-directed RNA polymerase RpoA/D/Rpb3-type domain-containing protein)
- nop-1 (Pseudocleavage protein nop-1)
- such-1 (Suppressor of spindle checkpoint defect 1)
- spd-2 (Spindle-defective protein 2)
- rcor-1 (REST corepressor rcor-1)
- spd-5 (Spindle-defective protein 5)
